Organism: Bos taurus
Source: Gene Ontology annotations
Aspect: biological process
Evidence codes: IBA biological aspect of ancestor; IEA electronic annotation

Genes annotated directly (4):
- ADORA1 (adenosine A1 receptor): involved in, IEA
- ADORA2A (adenosine A2a receptor): involved in, IEA; IBA
- ADORA2B (adenosine A2b receptor): involved in, IEA
- ADORA3 (adenosine A3 receptor): involved in, IEA; IBA

GO term: G protein-coupled adenosine receptor signaling pathway
The series of molecular signals generated as a consequence of a receptor binding to extracellular adenosine and transmitting the signal to a heterotrimeric G-protein complex to initiate a change in cell activity.
Identifier: GO:0001973
Synonyms: adenosine receptor signaling pathway, G-protein coupled; adenosine receptor signalling pathway; P1 receptor signaling pathway
Parent terms: is a G protein-coupled purinergic receptor signaling pathway
